# positive regulation of mitotic sister chromatid arm separation

Organism: Candida albicans SC5314
Source: Gene Ontology annotations
Aspect: biological process
Evidence codes: IEA electronic annotation

Any process that activates or increases the frequency, rate or extent of mitotic sister chromatid arm separation.

Genes annotated directly (1):
- IPL1 (aurora kinase): acts upstream of or within, IEA

Identifier: GO:1905824
Synonyms: up regulation of mitotic sister chromatid arm separation; up-regulation of mitotic sister chromatid arm separation; upregulation of mitotic sister chromatid arm separation
Parent terms: is a positive regulation of mitotic sister chromatid separation; is a regulation of mitotic sister chromatid arm separation
Regulates: positively regulates mitotic sister chromatid arm separation
